phytochelatin import into vacuole
Aspergillus nidulans FGSC A4, Gene Ontology annotations

The directed movement of phytochelatins into the vacuole. Phytochelatins are a group of peptides that bind metals (Cd, Zn, Cu, Pb, Hg) in thiolate coordination complexes.

Identifier: GO:0071995
Synonyms: phytochelatin transport into vacuole
Parent terms: is a vacuolar transmembrane transport; is a phytochelatin transmembrane transport
Child terms with annotated genes: phytochelatin 2 import into vacuole (1)
Aspect: biological process
Evidence codes: IEA electronic annotation

Genes annotated directly (1):
- hmt1 (protein HMT1): involved in, IEA
